Gene set: hsa-miR-1247
Species: Homo sapiens
Database: Harmonizome dataset TargetScan Predicted Nonconserved microRNA Targets
Description: microRNA 1247. microRNAs (miRNAs) are short (20-24 nt) non-coding RNAs that are involved in post-transcriptional regulation of gene expression in multicellular organisms by affecting both the stability and translation of mRNAs. miRNAs are transcribed by RNA polymerase II as part of capped and polyadenylated primary transcripts (pri-miRNAs) that can be either protein-coding or non-coding. The primary transcript is cleaved by the Drosha ribonuclease III enzyme to produce an approximately 70-nt stem-loop precursor miRNA (pre-miRNA), which is further cleaved by the cytoplasmic Dicer ribonuclease to generate the mature miRNA and antisense miRNA star (miRNA*) products. The mature miRNA is incorporated into a RNA-induced silencing complex (RISC), which recognizes target mRNAs through imperfect base pairing with the miRNA and most commonly results in translational inhibition or destabilization of the target mRNA. The RefSeq represents the predicted microRNA stem-loop. [provided by RefSeq, Sep 2009] (NCBI Entrez Gene Database, 100302145)
Link: http://www.targetscan.org/cgi-bin/targetscan/vert_70/targetscan.cgi?mirg=hsa-miR-1247
Set type: microRNA
Association: target gene-microRNA associations predicted using nonconserved miRNA seed sequences
Measurement: association by computational motif search

Genes (105):
CHST1, RASL10A, POFUT1, PEX10, SNX25, WNT9B, NRP1, NPTX2, PXDC1, PRELID3A, HPR, HP, ATG14, ADAM15, CFAP184, MPP3, HTR5A, EPN2, HSD3B7, NIBAN3, KDM6A, GRIP2, SLC35H1, FAM20C, AP2A2,
NIPAL3, KIF26A, OPRL1, NFX1, OGFOD3, RAB36, RHOBTB2, NOL3, SLC43A2, CD79B, GRIN1, ABHD5, CYB5R3, CD7, NKX2-1, DVL1, RSPO1, ITPKC, TRIM26, DOT1L, GATA2, AJAP1, GRB7, HSPBP1, NTN1,
MAP3K9, KMT5A, PLEKHJ1, WDR81, TTC36, ETS2, FEV, IBA57, RASL12, USP5, AGFG2, EPHB2, FUS, EDA, TMEM184B, TMEM250, MBD3, ACOX3, POLDIP3, CYP26B1, ESPNL, LRRC4, PITPNM3, NSL1, ZNF554,
ASB13, PGAP6, CDIP1, HNF4A, CLSTN3, EFHC1, SLC20A2, KDSR, PRR14L, NEDD4L, SLC6A7, FOXO3, SHROOM2, RPUSD2, LRRN1, MACROD2, TMEM71, TMEM201, ADGRF3, THEM6, JMJD4, TCEANC2, PLCXD3, ANKRD35, NRP2,
ITIH5, SULF1, SNRPE, PLCL2, MARVELD3
